cysteine sulfinate desulfinase activity
Escherichia coli K-12, Gene Ontology annotations

Catalysis of the reaction: 3-sulfinoalanine = L-alanine + sulfite.

Identifier: GO:0008826
Synonyms: cysteine sulphinate desulphinase activity
Parent terms: is a carbon-sulfur lyase activity
Aspect: molecular function
Evidence codes: EXP inferred from experiment; IEA electronic annotation

Genes annotated directly (2):
- csdA (cysteine sulfinate desulfinase): enables, EXP PMID:9278392; IEA
- sufS (L-cysteine desulfurase): enables, EXP PMID:10329673; IEA
